# Elastic fibre formation

Organism: Homo sapiens
Source: Harmonizome dataset Reactome Pathways 2024
Set type: pathway
Association: protein-pathway associations from curated pathways
Measurement: association by literature curation

Genes (44):
- BMP10 (bone morphogenetic protein 10)
- BMP2 (bone morphogenetic protein 2)
- BMP4 (bone morphogenetic protein 4)
- BMP7 (bone morphogenetic protein 7)
- EFEMP1 (EGF-like fibulin extracellular matrix protein 1)
- EFEMP2 (EGF-like fibulin extracellular matrix protein 2)
- ELN (elastin)
- EMILIN1 (elastin microfibril interfacer 1)
- EMILIN2 (elastin microfibril interfacer 2)
- EMILIN3 (elastin microfibril interfacer 3)
- FBLN1 (fibulin 1)
- FBLN2 (fibulin 2)
- FBLN5 (fibulin 5)
- FBN1 (fibrillin 1)
- FBN2 (fibrillin 2)
- FBN3 (fibrillin 3)
- FN1 (fibronectin 1)
- FURIN (furin, paired basic amino acid cleaving enzyme)
- GDF5 (growth differentiation factor 5)
- ITGA5 (integrin subunit alpha 5)
- ITGA8 (integrin subunit alpha 8)
- ITGAV (integrin subunit alpha V)
- ITGB1 (integrin subunit beta 1)
- ITGB3 (integrin subunit beta 3)
- ITGB5 (integrin subunit beta 5)
- ITGB6 (integrin subunit beta 6)
- ITGB8 (integrin subunit beta 8)
- LOX (lysyl oxidase)
- LOXL1 (lysyl oxidase like 1)
- LOXL2 (lysyl oxidase like 2)
- LOXL3 (lysyl oxidase like 3)
- LOXL4 (lysyl oxidase like 4)
- LTBP1 (latent transforming growth factor beta binding protein 1)
- LTBP2 (latent transforming growth factor beta binding protein 2)
- LTBP3 (latent transforming growth factor beta binding protein 3)
- LTBP4 (latent transforming growth factor beta binding protein 4)
- MFAP2 (microfibril associated protein 2)
- MFAP3 (microfibril associated protein 3)
- MFAP4 (microfibril associated protein 4)
- MFAP5 (microfibril associated protein 5)
- TGFB1 (transforming growth factor beta 1)
- TGFB2 (transforming growth factor beta 2)
- TGFB3 (transforming growth factor beta 3)
- VTN (vitronectin)

Link: https://reactome.org/PathwayBrowser/#/R-HSA-1566948
